Bat SARS CoV Rp3/2004: curated Gene Ontology annotations
Source: UniProt-GOA
Evidence codes: ISS sequence or structural similarity

cysteine-type deubiquitinase activity (molecular function, GO:0004843)
- 1a (Replicase polyprotein 1a): enables, ISS

methyltransferase cap1 activity (molecular function, GO:0004483)
- rep (Replicase polyprotein 1ab): enables, ISS

host cell cytoplasm (cellular component, GO:0030430)
- rep: located in, ISS
